# RP4-647C14.3

Organism: Homo sapiens
Source: miEAA, NPInter mature

microRNAs (1):
- hsa-miR-106a-3p
